# FOXB2 (forkhead box B2)

Organism: Homo sapiens
Source: ChEA3 tissue library, prostate
Content: genes co-expressed with the factor in samples of this tissue

Co-expressed genes (300):
DAPL1, NOX1, DLG2, TPPP3, XKRYP4, XKRYP5, USP9YP19, NR0B1, TSPY12P, AC009947.2, UGT2B25P, LOC401913, AC007274.5, AC007322.7, XKRYP6, OFD1P9Y, USP9YP13, RBMY2HP, OFD1P10Y, MAGEB17, RP11-790I12.6, RP11-96J19.4, FPR3, GDPD1, KISS1R,
RBMY2AP, AC007274.2, CRYBA4, RP11-427G18.1, XKRX, LAMP5, FGF7P2, RP1-127L4.10, TRBV21OR9-2, ETV4, AC016694.2, AC009947.5, OR7E89P, PDE3A, MMP20, RP1-261G23.4, RP11-665E10.5, PLPP5, RP11-80F22.8, WDR13, TMEM45B, TRGJP2, DDHD2, WFDC5, INSIG2,
ISX, RP6-24A23.6, UGT2B24P, CTD-2521M24.13, F5, RP11-704M14.2, KRT8P41, PPP1R12BP1, H2AC25, TRPC6P1, ERLIN2, CHST2, AC006033.22, USP9YP17, H2AP, PIK3C3, SLC5A12, PRAC1, AC000041.10, UGT2B28, RBMY2YP, H2AC9P, BBS4, ADGRF5, IFI27,
RP11-115N12.1, UGT2B11, UBE2E1, ZNF30, EGLN3, RFTN1P1, SPIN4, KLK14, RBMY2JP, PDE8B, OFD1P12Y, SLCO1C1, EGF, LAS1L, CDY14P, CDY23P, HPSE2, ELOCP17, FBP1, SGCD, TRBV26OR9-2, HACD2, TBC1D3, RPS4Y1, PPP1R12BP2,
TRIQK, GLO1, LYPD6, ELOCP11, ELOCP16, CDY12P, CDY13P, TNFRSF11A, FRS3, IGLVIVOR22-1, PRYP3, MAP9, P2RY1, IRS4, RP11-618I10.3, EML1, SPRY4, ASH2L, TRGV7, RP11-677M14.5, CRYM, ERAS, HSFY7P, HSFY8P, SOX21,
IGFBP2, OFD1P11Y, FAXDC2, RP11-665E10.1, BARX1, SMIM3, FN1, USP9YP11, RP13-347D8.1, CA12, ZNF385B, INPP5K, RP1-207H1.2, BST2, IL9R, CTC-458A3.1, SCNN1B, FAM13A, CYP4F23P, PLPBP, SYTL5, XPO6, HSFY6P, TRBVB, PRY2,
DIRAS2, AC007967.3, SPIN3, TRGV5P, PFN2, AK3, TMTC4, DEFB132, GDF7, EPB41L4B, SCGB2A1, ALK, SLC5A1, NME3, POLR2M, ST8SIA2, RBMY1F, ELOCP15, ELOCP8, RP11-146F11.4, RFPL4AP6, XKRYP3, ZSCAN1, PRSS3P4, WDR45B,
CADPS2, TNFSF10, FAM174B, HNRNPA1P27, NFYB, TWIST1, FGF12, PRR18, PEX6, AC093850.1, MTCO1P9, TRBV20OR9-2, TMSB4Y, ATP2C1, TMX4, TMEM123, AC007387.2, CAPRIN2, ENOX1, CDY15P, ZNF792, CYP39A1, RPSAP20, CTB-16J4.1, RBM3,
PLOD1, VASN, ISG15, RAP2CP1, SAXO2, MGAT5, ZNF861P, PATZ1, RHBDD3, RP11-848P1.7, COX11, RP11-49C9.2, FGF7P1, RAB39B, ZNF358, RFPL2, ELOCP24, RP11-1036E20.7, REREP2Y, RP11-468N14.1, SULT4A1, SLC45A2, NRN1, DZIP1, RBMY2WP,
CH507-9B2.3, NUP58, OR7E90P, TEKT5, SPACA4, MTND2P33, MAPK8IP2, PCMTD2, UST, NAP1L5, GUCY1A1, BRSK2, TAF9B, EML6, COX5BP6, RPL39, SNRPGP17, GNRH2, TLCD5, LGALSL, SNX16, OXCT1, LRRC63, B4GALNT4, RP11-505O17.1,
C22orf42, RP11-405P11.1, BRF2, RP11-388K12.3, EIF1AY, DASS-161H22.6, CORO2A, HIF1A, SH3GLB2, TMEM205, RBMY1KP, FKBP10, CXADR, MALT1, PARP9, ALDOC, RTL5, NKX2-2, TBKBP1, MYT1, RBMY2CP, RBMY2DP, OR4K8P, IFT57, USP9YP26,
RCBTB1, AMZ2P1, SUMO2P19, GPRIN2, RP11-618I10.2, AP1B1P1, OAS1, ANO3, NSD3, COQ7, ZXDB, RP1-149A16.16, RP13-766D20.1, USP18, IFI44, ARF4P3, KCTD13, PDK1, PRKY, KLC4, SPAG4, DMRTC1, TRGV6, RP11-6L6.2, ARHGAP6
